# mRNA cytidine N-acetyltransferase activity

Organism: Escherichia coli K-12
Source: Gene Ontology annotations
Aspect: molecular function
Evidence codes: IBA biological aspect of ancestor

Catalysis of the reaction: a cytidine in mRNA + acetyl-CoA + ATP + H2O = ADP + an N(4)-acetylcytidine in mRNA + CoA + H+ + phosphate.

Genes annotated directly (1):
- tmcA (tRNA(Met) cytidine acetyltransferase): enables, IBA

Identifier: GO:0106162
Parent terms: is a N-acetyltransferase activity; is a catalytic activity, acting on a nucleic acid
